Organism: Homo sapiens
Source: Enrichr library Azimuth 2023
Set type: marker genes of a cell type
Resource: https://azimuth.hubmapconsortium.org/

Genes (9):
- FXYD2 (FXYD domain containing ion transport regulator 2)
- MIR4422HG (MIR4422 host gene)
- GZMA (granzyme A)
- AC004585.1
- GZMK (granzyme K)
- CAV1 (caveolin 1)
- DTHD1 (death domain containing 1)
- NUCB2 (nucleobindin 2)
- MYB (MYB proto-oncogene, transcription factor)

Set: PBMC-L2-Double-negative T
